# E-cadherin signaling in keratinocytes

Organism: Mus musculus
Source: NCI-Nature Pathway Interaction Database, Enrichment Map gene sets
Note: members projected from human orthologs

Genes (20):
Jup Fyn Pik3ca Akt1 Ctnna1 Akt2 Ajuba Ctnnd1 Plcg1 Rhoa Pik3r1 Src Zyx Pip5k1a Ctnnb1 Casr Cdh1 Egfr Rac1 Vasp
